retinitis pigmentosa 88
Homo sapiens, GenCC gene-disease validity submissions

Identifier: MONDO:0032940

Genes (1):
- RP1L1 (RP1 like 1): limited (autosomal recessive, Ambry Genetics); strong (autosomal recessive, Labcorp Genetics (formerly Invitae)) PMID:19657028 PMID:23281133; strong (semidominant, PanelApp Australia) PMID:23281133 PMID:30025130
